# MP:0003724 increased susceptibility to induced arthritis

Organism: Mus musculus
Source: Enrichr library MGI Mammalian Phenotype 2017
Set type: genes associated with a phenotype

Genes (27):
- Igh-J (immunoglobulin heavy chain, joining region)
- Cd44 (CD44 antigen)
- Zap70 (zeta-chain (TCR) associated protein kinase)
- Mir140 (microRNA 140)
- Il1r1 (interleukin 1 receptor, type I)
- Ffar2 (free fatty acid receptor 2)
- Cytl1 (cytokine-like 1)
- Socs3 (suppressor of cytokine signaling 3)
- Tnfsf10 (tumor necrosis factor (ligand) superfamily, member 10)
- Pparg (peroxisome proliferator activated receptor gamma)
- C1qtnf3 (C1q and tumor necrosis factor related protein 3)
- Tmem178 (transmembrane protein 178)
- Pecam1 (platelet/endothelial cell adhesion molecule 1)
- Il6st (interleukin 6 signal transducer)
- Sod3 (superoxide dismutase 3, extracellular)
- Pglyrp1 (peptidoglycan recognition protein 1)
- Ifngr1 (interferon gamma receptor 1)
- Selp (selectin, platelet)
- Cd274 (CD274 antigen)
- Tlr4 (toll-like receptor 4)
- Fcgr2b (Fc receptor, IgG, low affinity IIb)
- Ash1l (ASH1 like histone lysine methyltransferase)
- Lgals9 (lectin, galactose binding, soluble 9)
- Dusp1 (dual specificity phosphatase 1)
- Ighm (immunoglobulin heavy constant mu)
- Cd59a (CD59a antigen)
- Il27ra (interleukin 27 receptor, alpha)
